microRNA set: regulation of serotonin secretion
Species: Homo sapiens
Database: miEAA, miRPathDB GO Biological process mature

microRNAs (1):
hsa-miR-135a-5p
